BL1340 (DCLRE1C)
Homo sapiens, Harmonizome dataset NURSA Protein Complexes

Set type: protein complex
Association: protein-protein complex associations by identification of protein in complex recovered using IP-MS
Measurement: protein complex by immuno-precipitation followed by mass spectrometry

Genes (88):
ACTB, ACTC1, ANLN, APLP2, ARFGAP2, B3GLCT, CCT4, CCT5, CCT8, CHTF18, CKAP5, DDB1, DDX39A, DDX5, DEK, DHX15, DIDO1, DSCC1, DSP, EEF1A1, EEF1A2, ELF2, FEN1, FHL3, FLNA,
GCN1, GTF2I, GTF2IRD1, HCFC1, HDAC1, HSP90AA1, HSP90AB1, HSP90B1, HSPA1B, HSPA5, HSPA6, HSPA8, KIF5B, KIF5C, KLC1, KLC2, LMNA, MATR3, MSH6, NPM1, NR2F6, NUDT5, NUMA1, ODAD4, PARP1,
PBRM1, PCBP1, PCBP2, PFKM, PPAT, PRKDC, PSME2, PTBP1, RAD50, RAVER1, RBBP4, RFC2, RFC3, RFC4, RFC5, RPL3, RPRD2, RPS3, RPS3A, RPS4X, RUVBL1, RUVBL2, SEPTIN7, SEPTIN9, SLX9,
SMARCA1, SMARCB1, SMC1A, SRSF7, TCP1, TOP2A, TOP2B, TRIM56, TUBA1B, TUBA3E, TUBB, TUBB4B, XPO4
